nephrotic syndrome type 23
Rattus norvegicus, Alliance of Genome Resources disease annotations

A familial nephrotic syndrome characterized by onset of proteinuria in the first or second decade of life, mesangial hypercellularity, focal segmental glomerulosclerosis, and effacement of podocyte foot processes that has material basis in homozygous or compound heterozygous mutation in the KIRREL1 gene on chromosome 1q23.1.

Identifier: DOID:0112266
Synonyms: KIRREL1-RELATED CONDITION; NPHS23
Parent terms: is a autosomal recessive disease; is a familial nephrotic syndrome
Evidence codes: IEA electronic annotation

Associated genes (1):
- Kirrel1 (kirre like nephrin family adhesion molecule 1): implicated via orthology, IEA based on KIRREL1 (Hsa)
